Diclofenac potassium
Homo sapiens, DSigDB

Evidence: approved drug, PubChem bioassay activity

Targets (2):
- PTGS1 (prostaglandin-endoperoxide synthase 1)
- PTGS2 (prostaglandin-endoperoxide synthase 2)
